# decreased mast cell protease storage

Organism: Mus musculus
Source: Mouse Genome Informatics, Mammalian Phenotype annotations of single-gene genotypes

reduced amounts of proteolytic enzymes stored in mast cells

Genes whose perturbation gives this phenotype (2):
- Hdc (histidine decarboxylase): Hdc<tm1Nagy>/Hdc<tm1Nagy> PMID:11478947
- Ndst2 (N-deacetylase/N-sulfotransferase (heparan glucosaminyl) 2): Ndst2<tm1Rls>/Ndst2<tm1Rls> PMID:10466726; Ndst2<tm1Lkj>/Ndst2<tm1Lkj> PMID:10466727

Identifier: MP:0000361
Synonyms: reduced mast cell protease storage; reduced storage of mast-cell proteases
Parent terms: is a abnormal mast cell morphology
